positive regulation of canonical NF-kappaB signal transduction
Macaca mulatta, Gene Ontology annotations

Any process that activates or increases the frequency, rate or extent of a canonical NF-kappaB signaling cascade.

Identifier: GO:0043123
Synonyms: activation of I-kappaB kinase/NF-kappaB cascade; positive regulation of I-kappaB kinase/NF-kappaB cascade; positive regulation of I-kappaB kinase/NF-kappaB signaling; up regulation of I-kappaB kinase/NF-kappaB cascade; up-regulation of I-kappaB kinase/NF-kappaB cascade; upregulation of I-kappaB kinase/NF-kappaB cascade
Parent terms: is a regulation of canonical NF-kappaB signal transduction; is a positive regulation of intracellular signal transduction
Regulates: positively regulates canonical NF-kappaB signal transduction
Aspect: biological process
Evidence codes: IBA biological aspect of ancestor; IDA direct assay; IEA electronic annotation; ISS sequence or structural similarity

Genes annotated directly (4):
- TRIM5 (tripartite motif containing 5): involved in, IDA PMID:23077300; IBA; IEA; ISS
- TRAF6 (TNF receptor associated factor 6): involved in, IEA; ISS (occurs in fibroblast); ISS
- CLEC7A (C-type lectin domain containing 7A): involved in, ISS
- ADIPOQ (adiponectin, C1Q and collagen domain containing): involved in, ISS

Genes annotated directly: involved in, IEA (101):
CTH, TNFRSF10B, BIRC3, DHX15, INS, TIFAB, PINK1, INAVA, FADD, CCL21, RIPK1, PYCARD, CFLAR, NUP62, TRADD, F2RL1, HTR2B, IRAK1BP1, PRKD1, LTF, PRL, TRAF5, TLR4, MAP3K7, MYD88,
TGFB1, CD74, MAP3K3, GAPDH, DAB2IP, CCL19, RBX1, REL, TNFRSF11A, FLOT1, STING1, BCL10, MID2, PSMA6, SLCO3A1, NFAT5, RHOA, RELA, EDAR, HUWE1, IL1R1, TRIM8, IKBKE, DDX1, CASP8,
TLR3, CAMK2A, NR2C2, PRKN, TLR8, PELI2, CD40, TRIM32, TFRC, ANKRD17, MAP3K13, CCDC22, TLR2, CUL1, EDA2R, TLR7, INSR, F2R, LURAP1L, TLR9, CX3CL1, DDRGK1, PRDX3, MTDH, CLEC6A,
CD36, IL1RAP, AJUBA, XIAP, ILK, BIRC2, JMJD8, TNFRSF19, PRKCB, LRRC19, ALPK1, DHX36, TRAF1, EIF2AK2, TERF2IP, RNF31, TBK1, LOC720054, DDX21, TNFRSF1A, CASP10, IFIT5, ERC1, MAVS, PARP1,
UBE2N

Genes annotated directly: involved in, IBA; IEA (31):
NOD1 NOD2 UNC5CL S100A12 TAB2 TIRAP S100A4 CARD9 AKAP13 TNFSF10 RIPK2 EDA TRIM22 PIM2 TRIM38 TAB3 RBCK1 CHUK S100B ROR1 CARD11 TRIM13 A0A5F7ZRN1 TIFA IKBKB
UBD TRAF3IP2 TNFSF11 SHARPIN FASLG TNIP2

Genes annotated directly: involved in, IEA; IBA (7):
LURAP1, TICAM1, TNF, TRAF2, IRAK1, LTBR, MALT1

Genes annotated directly: involved in, IBA (14):
CARD10, CARD14, CD40LG, IKBKG, IL1A, IL1B, IRAK2, IRAK3, IRAK4, LTA, LTB, TNFSF14, TNFSF15, TRIM62
